Organism: Homo sapiens
Source: Enrichr library Rare Diseases AutoRIF Gene Lists
Set type: genes associated with a disease
Resource: https://amp.pharm.mssm.edu/geneshot/

Genes (125):
ACE, ADM, AFP, AGA, ALK, AMH, APC, ATF1, ATM, BAD, BAX, BCL2, BCL2L1, BCOR, BCR, BDNF, BID, BRAF, BRCA1, BRCA2, CASP3, CASP8, CCNB3, CCND1, CCND2,
CCS, CD34, CD4, CD44, CD68, CD99, CDK2, CDK4, CDKN1A, CDKN2A, CIC, COL1A1, CPE, CPM, CTNNB1, CXCL12, CXCR4, DICER1, DLK1, DROSHA, E2F1, EFS, EGFR, ERAS, ERBB2,
ERBB3, ERG, ETV1, ETV6, EWSR1, FAS, FGFR4, FLI1, FOXP3, FUS, GAN, GDA, GFAP, GLI1, HGF, HLA-A, HRAS, IGF1R, IGF2, IL10, KIT, KRAS, KY, MAL, MCF2,
MCL1, MDM2, MKI67, MMP2, MTOR, MYC, MYCN, MYOD1, MYOG, NF1, NODAL, NRAS, NTRK3, NUCLEOLIN, OSCAR, PAM, PARP1, PAX3, PAX7, PCNA, PDGFB, PGP, PIP, PLK1, POLE,
POR, PTCH1, PTEN, PTPN11, PTS, RB1, REN, SCT, SMARCA4, SMARCB1, SOX2, SRC, SRI, SS18, SSX1, STAG2, STAT3, STRAP, STS, TNF, TNFRSF4, TP53, TPM3, VIP, WT1

Gene set: Soft tissue sarcoma childhood
